Transcription factor: ZSCAN29 (zinc finger and SCAN domain containing 29)
Species: Homo sapiens
Database: ChEA3, GTEx co-expression library
Content: the 300 genes whose expression follows the factor's most closely across GTEx samples

Co-expressed genes (300):
PCM1 IPO5 TBP EDRF1 ZFP91 RAD17 ZNF546 ZC3H14 SFMBT1 HOMEZ DCAF1 ZNF473 INCA1 DCUN1D1 DDX20 ZNF829 GIGYF2 TSSK4 COIL TRIP12 SWT1 CUL3 CTAGE7P RNF32 PMS1
PPM1G ANKEF1 NKAPL TEX56P MFSD6L MSL3B SUV39H2 LCA5L PPP1R36 AGBL3 MEX3C ALKBH3-AS1 DHX57 IPO4 GKAP1 SRRM2-AS1 MAP3K14-AS1 MIEF1 PMFBP1 TBL2 SMG7-AS1 CCDC110 MEIOC FER1L5 RGMB-AS1
PAOX HSF2BP C22orf23 ZFAND4 CCDC87 BRD8 ATP1A4 BOLL FAM186B FBXO25 KIF24 ZC2HC1C CATSPER3 ISG20L2 SPATA24 FAM217A SPATA3-AS1 TUBG1 SBNO1 WBP2NL ODF2 BRAP C1orf56 PIH1D2 KLHL10
SAYSD1 ZNF646 RNFT1 LRRC74A BCL2L14 MTNAP1 SPACA3 SRRM5 TULP2 C9orf43 LRRIQ3 ZBTB39 WDR53 C16orf95 ERVW-1 ERCC4 CPA5 CUL1 YBX2 CCDC197 PFN4 LINC02901 TSGA10 AXDND1 PRMT5-AS1
STAG3 CHCT1 PHF7 MISFA CALR3 C2orf42 PKDREJ RGSL1 FAM221B BOD1L2 DNAH14 DNAJB7 TTLL6 FBXO24 NUTM1 CATSPERE THUMPD3 CCDC7 OR2H1 DRICH1 KDM4D SPACA4 PJVK CCDC158 NUP214
RNF114 IFT70A STKLD1 OAZ3 CFAP97D1 KDM1A SPMIP4 CCT6B RNF148 EFCAB6 CCDC116 SLFNL1 RFPL3S CSMD2-AS1 SPATA31D1 C16orf90 TTLL13 ACTRT3 CENPS ACTL10 CEP350 PIAS2 PIPSL BANF2 CATSPER4
SPACA1 DNAJC5B SPATA31G1 DRG1 DSCR9 CCDC27 STPG3 ATP8B5P DSCR8 TPD52L3 TMCO2 BTG4 NSUN4 AURKC MORC2-AS1 GARIN1B NT5C1B YBX1 TSACC RPL10L ZC3H11D TEX38 IL13 ABHD1 CCDC150
ERICH2 LINC01095 SUN5 LINC00930 TBC1D21 SPATA33 SOX30 ADAM32 DDI1 UBL4B SLC9B1 CATSPERG EFCAB5 RBMXL2 LYZL2 ACRBP KIF2C FBXW5 LINC01471 TCP11 LINC01191 MARCHF10 CNBD2 COX8C BPIFA3
EXD1 ACTL7A PROCA1 DEUP1 PPP1R2B SPATA31F1 IRGC C11orf65 SPATA19 GRK4 RUVBL2 CIMIP4 CCDC89 TBC1D28 C16orf96 LEF1-AS1 PHACTR2-AS1 CCDC196 IQUB IZUMO2 PCSK4 GTSF1 TBATA LINC01304 TMEM210
C12orf42 TXNDC2 USP44 H1-7 FNDC11 LINC00927 TCAM1P AGBL5 SLCO6A1 TEX30 TPP2 MROH2B LINC01539 IQCF3 GGA1 CCDC182 ACRV1 ADAM29 LYZL4 LEMD1 PABPC3 GDF9 CCDC185 DAB1-AS1 TMEM239
PWRN2 PAPOLB AKNAD1 PRR22 TPTE2 GARIN5B GSG1 EIF4G3 ROPN1 LINC02583 CEP76 SLC38A9 VRK3 DPY19L2P2 PRSS54 TMEM270 TSGA13 ACTL7B RSPH6A CIMIP2A ZPBP GTSF1L RNF133 PDHA2 ADAD1
GOLGA2P9 SHCBP1L WDR87 KRT18P55 SAXO1 HMGB4 ZPBP2 DNHD1 MAEL PRKAR2A-AS1 SMCP CATSPERT SEPTIN12 TEKT5 SPATA32 CCDC136 IHO1 ADNP-AS1 SPACA7 FAM225A SPATA42 LYZL1 UBE2U GK2 IQCF1
